Organism: Mus musculus
Source: Alliance of Genome Resources curated wild-type expression
Aspect: anatomical structure

Genes expressed here (18):
- Dag1 (dystroglycan 1): (TS19, immunohistochemistry) PMID:17676646
- Ano1 (anoctamin 1, calcium activated chloride channel): (TS19, RNA in situ) PMID:19059364
- Adm (adrenomedullin): (TS19, immunohistochemistry) PMID:9724050
- Pitx1 (paired-like homeodomain transcription factor 1): (TS17, immunohistochemistry) PMID:28807898; (TS19, immunohistochemistry) PMID:18037398
- Spred2 (sprouty-related EVH1 domain containing 2): (TS19, knock-in reporter) PMID:20882678
- Myh14 (myosin, heavy polypeptide 14): (TS19, immunohistochemistry) PMID:14594953
- Ano6 (anoctamin 6): (TS19, RNA in situ) PMID:19059364
- Dmrta2 (doublesex and mab-3 related transcription factor like family A2): (TS17, RNA in situ) PMID:22923088
- Tgfb1 (transforming growth factor, beta 1): (TS19, immunohistochemistry) PMID:9724050
- Lmo4 (LIM domain only 4): (TS19, RNA in situ) PMID:9736723
- Foxl2 (forkhead box L2): (TS19, immunohistochemistry) PMID:16840539
- Nkx2-1 (NK2 homeobox 1): (TS18, immunohistochemistry) PMID:8813084
- Chd7 (chromodomain helicase DNA binding protein 7): (TS17, knock-in reporter) PMID:17334657
- Insm1 (insulinoma-associated 1): (TS19, immunohistochemistry) PMID:24227653
- Ano3 (anoctamin 3): (TS19, RNA in situ) PMID:19059364
- Shh (sonic hedgehog signaling molecule): (TS17, immunohistochemistry) PMID:15037319
- Cga (glycoprotein hormones, alpha subunit): (TS19, immunohistochemistry) PMID:16840539; (TS19, RNA in situ) PMID:8027530
- Kdm1a (lysine (K)-specific demethylase 1A): (TS17, RNA in situ) PMID:17392792

Further genes annotated to more specific terms (147):
- Acvr1 (activin A receptor, type 1)
- Adamts9 (ADAM metallopeptidase with thrombospondin type 1 motif 9)
- Aff1 (AF4/FMR2 family, member 1)
- App (amyloid beta precursor protein)
- Ascl1 (achaete-scute family bHLH transcription factor 1)
- Atrx (ATRX, chromatin remodeler)
- Barx2 (BarH-like homeobox 2)
- Bmp4 (bone morphogenetic protein 4)
- Bmp7 (bone morphogenetic protein 7)
- Bmpr1a (bone morphogenetic protein receptor, type 1A)
- Calb1 (calbindin 1)
- Casp3 (caspase 3)
- Ccnd2 (cyclin D2)
- Ccne1 (cyclin E1)
- Cdc45 (cell division cycle 45)
- Cdkn1a (cyclin dependent kinase inhibitor 1A)
- Cdkn1c (cyclin dependent kinase inhibitor 1C)
- Col2a1 (collagen, type II, alpha 1)
- Crabp2 (cellular retinoic acid binding protein II)
- Cxcr4 (C-X-C motif chemokine receptor 4)
- Cyp11a1 (cytochrome P450, family 11, subfamily a, polypeptide 1)
- Dact1 (dishevelled-binding antagonist of beta-catenin 1)
- Dtna (dystrobrevin alpha)
- Dusp6 (dual specificity phosphatase 6)
- Dync1i2 (dynein cytoplasmic 1 intermediate chain 2)
- Eda (ectodysplasin-A)
- En2 (engrailed 2)
- Epha2 (Eph receptor A2)
- Esrp1 (epithelial splicing regulatory protein 1)
- Ess2 (ess-2 splicing factor)
- Eya1 (EYA transcriptional coactivator and phosphatase 1)
- Eya2 (EYA transcriptional coactivator and phosphatase 2)
- Fgf10 (fibroblast growth factor 10)
- Fgf16 (fibroblast growth factor 16)
- Fgf8 (fibroblast growth factor 8)
- Fgfr2 (fibroblast growth factor receptor 2)
- Fn1 (fibronectin 1)
- Foxc2 (forkhead box C2)
- Foxe1 (forkhead box E1)
- Fut4 (fucosyltransferase 4)
- Fzd5 (frizzled class receptor 5)
- Fzd6 (frizzled class receptor 6)
- Gap43 (growth associated protein 43)
- Gja1 (gap junction protein, alpha 1)
- Gli1 (GLI-Kruppel family member GLI1)
- Gli2 (GLI-Kruppel family member GLI2)
- Gli3 (GLI-Kruppel family member GLI3)
- Gnao1 (guanine nucleotide binding protein, alpha O)
- Gpc4 (glypican 4)
- Gpha2 (glycoprotein hormone alpha 2)
- Gpr50 (G-protein-coupled receptor 50)
- Gtf2ird1 (general transcription factor II I repeat domain-containing 1)
- Hdac3 (histone deacetylase 3)
- Hdac8 (histone deacetylase 8)
- Hes1 (hes family bHLH transcription factor 1)
- Hesx1 (homeobox gene expressed in ES cells)
- Hmga1 (high mobility group AT-hook 1)
- Hs6st1 (heparan sulfate 6-O-sulfotransferase 1)
- Hs6st2 (heparan sulfate 6-O-sulfotransferase 2)
- Id1 (inhibitor of DNA binding 1, HLH protein)
- Id2 (inhibitor of DNA binding 2)
- Id3 (inhibitor of DNA binding 3)
- Id4 (inhibitor of DNA binding 4)
- Igf2 (insulin-like growth factor 2)
- Igfbp5 (insulin-like growth factor binding protein 5)
- Isl1 (ISL1 transcription factor, LIM/homeodomain)
- Jag1 (jagged 1)
- Kirrel3 (kirre like nephrin family adhesion molecule 3)
- Lama1 (laminin, alpha 1)
- Lamb1 (laminin B1)
- Lef1 (lymphoid enhancer binding factor 1)
- Lhx3 (LIM homeobox protein 3)
- Lhx4 (LIM homeobox protein 4)
- Lmo7 (LIM domain only 7)
- Maf (MAF bZIP transcription factor)
- Magel2 (MAGE family member L2)
- Map3k5 (mitogen-activated protein kinase kinase kinase 5)
- Mdk (midkine)
- Meg3 (maternally expressed 3)
- Mir205hg (Mir205 host gene)
- Mki67 (antigen identified by monoclonal antibody Ki 67)
- Mmaa (methylmalonic aciduria (cobalamin deficiency) type A)
- Mmab (methylmalonic aciduria (cobalamin deficiency) cblB type homolog (human))
- Mmp9 (matrix metallopeptidase 9)
- Mmut (methylmalonyl-Coenzyme A mutase)
- Msx1 (msh homeobox 1)
- Necab2 (N-terminal EF-hand calcium binding protein 2)
- Nedd9 (neural precursor cell expressed, developmentally down-regulated gene 9)
- Nnat (neuronatin)
- Notch2 (notch 2)
- Olig2 (oligodendrocyte transcription factor 2)
- Otx2 (orthodenticle homeobox 2)
- Pax6 (paired box 6)
- Pclaf (PCNA clamp associated factor)
- Pdgfa (platelet derived growth factor, alpha)
- Peg3 (paternally expressed 3)
- Phf6 (PHD finger protein 6)
- Pitx2 (paired-like homeodomain transcription factor 2)
- Pknox2 (Pbx/knotted 1 homeobox 2)
- Plag1 (pleiomorphic adenoma gene 1)
- Plagl1 (pleiomorphic adenoma gene-like 1)
- Plagl2 (pleiomorphic adenoma gene-like 2)
- Pou3f4 (POU domain, class 3, transcription factor 4)
- Prkce (protein kinase C, epsilon)
- Prop1 (paired like homeodomain factor 1)
- Ptch1 (patched 1)
- Ptprm (protein tyrosine phosphatase receptor type M)
- Rai1 (retinoic acid induced 1)
- Rara (retinoic acid receptor, alpha)
- Rarb (retinoic acid receptor, beta)
- Rax (retina and anterior neural fold homeobox)
- Rb1 (RB transcriptional corepressor 1)
- Rbp1 (retinol binding protein 1, cellular)
- Rdh1 (retinol dehydrogenase 1 (all trans))
- Rdh5 (retinol dehydrogenase 5)
- Rflnb (refilin B)
- Rgs2 (regulator of G-protein signaling 2)
- Rspo4 (R-spondin 4)
- Rybp (RING1 and YY1 binding protein)
- Scube1 (signal peptide, CUB domain, EGF-like 1)
- Scube3 (signal peptide, CUB domain, EGF-like 3)
- Six1 (sine oculis-related homeobox 1)
- Six2 (sine oculis-related homeobox 2)
- Six3 (sine oculis-related homeobox 3)
- Six6 (sine oculis-related homeobox 6)
- Smad1 (SMAD family member 1)
- Sned1 (sushi, nidogen and EGF-like domains 1)
- Sort1 (sortilin 1)
- Sox2 (SRY (sex determining region Y)-box 2)
- Sp4 (trans-acting transcription factor 4)
- Spry4 (sprouty RTK signaling antagonist 4)
- Stra6 (stimulated by retinoic acid gene 6)
- Tacc1 (transforming, acidic coiled-coil containing protein 1)
- Tbx19 (T-box 19)
- Tbx2 (T-box 2)
- Tbx3 (T-box 3)
- Tead3 (TEA domain family member 3)
- Tgfb2 (transforming growth factor, beta 2)
- Tle1 (transducin-like enhancer of split 1)
- Tspyl2 (TSPY-like 2)
- Usp8 (ubiquitin specific peptidase 8)
- Vgll2 (vestigial like family member 2)
- Wnt11 (WNT family member 11)
- Wnt16 (WNT family member 16)
- Wnt5a (WNT family member 5A)
- Zeb1 (zinc finger E-box binding homeobox 1)
- Zfp24 (zinc finger protein 24)

Structure: future pituitary
Identifier: EMAPA:32796
Parent terms: part of head
Child terms with annotated genes: future neurohypophysis (41); future adenohypophysis (138)
